IRAG1 (Homo sapiens): relations recorded in curated interaction databases

IRAG1 interacts with ACTA1 (HPRD) [PMID 12480535]; BOK (BioGRID) [PMID 33961781]; CDK5RAP3 (BioGRID) [PMID 33961781]; CNN1 (HPRD) [PMID 12480535]; CTSD (IntAct) [PMID 32814053]; FRMD5 (BioGRID) [PMID 33961781]; GRN (IntAct) [PMID 32814053]; ITPR1 (BioGRID/HPRD) [PMID 10724174, 12480535, 33961781]; ITPR2 (BioGRID) [PMID 33961781]; ITPR3 (BioGRID) [PMID 33961781]; ITPRID2 (BioGRID) [PMID 33961781]; MME (IntAct/BioGRID) [PMID 17342744]; PLN (HPRD) [PMID 12480535]; PRKG1 (BioGRID/HPRD) [PMID 10724174, 11309393, 12480535]; RDX (BioGRID) [PMID 33961781]; SPRED1 (IntAct) [PMID 32814053]; USP25 (BioGRID) [PMID 33961781]; WFS1 (IntAct) [PMID 32814053].